Gene set: Descending Thin Limb Cell Type 3 (id:164)
Species: Homo sapiens
Database: Enrichr library HuBMAP ASCT plus B augmented w RNAseq Coexpression
Set type: marker genes of a cell type
Resource: https://hubmapconsortium.github.io/ccf-asct-reporter/

Genes (103):
CGNL1, PTPN21, PKP1, SERTAD4, ARFGEF3, DSP, THSD4, WWTR1, CPE, KIAA1217, LRIG3, SCARA3, PTPN3, FLRT3, COL4A5, SOX9, MPDZ, COL16A1, DST, RNF152, GJA1, KRT17, PPL, LIFR, PLA2R1,
SDC4, PITPNM3, LIMCH1, EPB41L1, NAV2, ATP1B1, NCKAP1, ENTPD3, F3, FAT1, SH3D19, SHROOM3, TEAD1, PALLD, YAP1, NEBL, CDS1, TJP1, NTN4, DAB2IP, TPD52L1, PRICKLE2, SH3GL3, PCLO, RASAL2,
EMP2, LAMA3, CLDN1, VWA1, MYO6, TUSC3, LAMC2, RND3, TACSTD2, PARD3B, PDZD2, AMOTL2, MAL2, EFEMP1, KCTD1, PTPRF, NFIB, KCNK1, SCEL, SLC14A2, IL20RA, ARHGEF37, COL12A1, CYP4X1, EGFR,
CADPS2, TRIM29, FGFR2, APBB2, SHROOM2, PTPRU, ENTREP1, S100A16, TACC2, ENAH, BBOX1, GAREM1, THRB, DNAH5, EPB41L4B, HSPB8, CRYAB, TANC1, GALNT18, ANO1, DOCK1, CAP2, PCDH7, PARVA, PLS3,
ANTXR1, MAGI1, GNG12
